IL7 (Homo sapiens): relations recorded in MSigDB transcription factor motif sets

IL7 has its expression controlled by AHR; GATA1; GATA6; MECOM; PBX1; RORA; TCF3; ZEB1.